Organism: Homo sapiens
Source: Probes & Drugs

Targets (5):
- ALDH1A1 (aldehyde dehydrogenase 1 family member A1): biochemical pActivity 4.4
- FTL (ferritin light chain): biochemical pActivity 4.45
- MAPT (microtubule associated protein tau): biochemical pActivity 4.85
- NCOA3 (nuclear receptor coactivator 3): cellular pActivity 5.97
- RORC (RAR related orphan receptor C): biochemical pActivity 5.12

Compound: PD228075
